Organism: Rattus norvegicus
Source: miRDB v6.0
Method: targets predicted by MirTarget, scored from 50 to 100; a score above 80 is most likely real

Predicted targets, score 90 to 100 (1):
Kcna2

microRNA: rno-miR-598-5p
